NIN (Homo sapiens): relations recorded in MSigDB transcription factor motif sets

NIN has its expression controlled by CREB1; CUX1; FOXF2; FOXI1; FOXJ1; FOXL1; FOXN1; FOXQ1; GTF2A1; GTF2A2; LEF1; MAZ; MEIS1; NFIL3; PAX4; POU2F1; SMAD3; TEF; ZBTB14.